Organism: Homo sapiens
Source: miEAA, miRWalk GO mature

microRNAs (164):
hsa-miR-99b-5p, hsa-miR-147a, hsa-miR-216a-5p, hsa-miR-449a, hsa-miR-622, hsa-miR-16-1-3p, hsa-miR-125a-5p, hsa-miR-30c-5p, hsa-let-7a-5p, hsa-let-7f-5p, hsa-miR-199a-5p, hsa-miR-633, hsa-miR-192-5p, hsa-miR-194-5p, hsa-miR-103a-3p, hsa-miR-302d-3p, hsa-miR-181d-5p, hsa-miR-373-3p, hsa-miR-17-3p, hsa-miR-378a-3p, hsa-miR-128-3p, hsa-miR-27b-3p, hsa-miR-96-5p, hsa-miR-330-3p, hsa-miR-122-5p,
hsa-miR-155-5p, hsa-miR-106b-5p, hsa-miR-18a-5p, hsa-miR-504-5p, hsa-miR-101-3p, hsa-miR-20b-5p, hsa-miR-548d-3p, hsa-miR-203a-3p, hsa-miR-200c-3p, hsa-miR-615-3p, hsa-miR-877-5p, hsa-miR-320b, hsa-miR-93-5p, hsa-miR-324-3p, hsa-miR-132-3p, hsa-miR-134-5p, hsa-miR-484, hsa-miR-326, hsa-miR-615-5p, hsa-miR-106a-5p, hsa-miR-9-5p, hsa-miR-423-3p, hsa-miR-23b-3p, hsa-miR-342-3p, hsa-miR-361-5p,
hsa-miR-193b-3p, hsa-miR-503-5p, hsa-miR-195-5p, hsa-miR-483-5p, hsa-let-7b-5p, hsa-miR-15a-5p, hsa-miR-25-3p, hsa-miR-19b-3p, hsa-miR-182-5p, hsa-miR-1-3p, hsa-miR-424-5p, hsa-miR-19b-1-5p, hsa-miR-520h, hsa-miR-204-5p, hsa-miR-199b-5p, hsa-miR-383-5p, hsa-miR-1180-3p, hsa-miR-34b-5p, hsa-let-7g-5p, hsa-miR-181a-5p, hsa-miR-133a-3p, hsa-miR-559, hsa-miR-221-3p, hsa-miR-17-5p, hsa-miR-296-5p,
hsa-miR-10a-5p, hsa-miR-215-5p, hsa-miR-1226-3p, hsa-miR-520g-3p, hsa-miR-200b-3p, hsa-miR-130b-3p, hsa-miR-744-5p, hsa-miR-451a, hsa-miR-222-3p, hsa-miR-374a-5p, hsa-miR-877-3p, hsa-miR-130b-5p, hsa-miR-7-5p, hsa-miR-100-5p, hsa-miR-151a-5p, hsa-miR-206, hsa-miR-99a-5p, hsa-miR-133b, hsa-miR-146a-5p, hsa-miR-30a-3p, hsa-miR-143-3p, hsa-miR-149-3p, hsa-miR-338-3p, hsa-miR-590-3p, hsa-miR-423-5p,
hsa-let-7e-5p, hsa-miR-320a-3p, hsa-miR-324-5p, hsa-miR-16-5p, hsa-miR-181c-5p, hsa-miR-224-5p, hsa-miR-520b-3p, hsa-miR-19a-3p, hsa-miR-429, hsa-miR-301a-3p, hsa-miR-18a-3p, hsa-miR-196b-5p, hsa-miR-149-5p, hsa-let-7c-5p, hsa-miR-769-3p, hsa-miR-302a-3p, hsa-miR-365a-3p, hsa-miR-449b-5p, hsa-miR-24-2-5p, hsa-miR-26a-5p, hsa-miR-24-3p, hsa-miR-296-3p, hsa-miR-29b-3p, hsa-miR-124-3p, hsa-miR-193a-3p,
hsa-miR-144-3p, hsa-miR-186-5p, hsa-miR-205-5p, hsa-miR-92a-3p, hsa-miR-196a-5p, hsa-miR-26b-5p, hsa-let-7e, hsa-miR-183-5p, hsa-miR-29c-3p, hsa-miR-107, hsa-miR-125b-5p, hsa-miR-145-5p, hsa-miR-455-3p, hsa-miR-375-3p, hsa-miR-34b-3p, hsa-miR-374b-5p, hsa-miR-140-5p, hsa-miR-185-5p, hsa-miR-21-5p, hsa-miR-425-5p, hsa-miR-181b-5p, hsa-miR-126-3p, hsa-miR-150-5p, hsa-miR-138-5p, hsa-miR-30c-2-3p,
hsa-miR-302b-3p, hsa-miR-302c-3p, hsa-let-7b, hsa-miR-486-5p, hsa-miR-505-3p, hsa-miR-320c, hsa-miR-34a-5p, hsa-miR-331-3p, hsa-miR-372-3p, hsa-miR-15b-5p, hsa-miR-217-5p, hsa-miR-335-5p, hsa-miR-20a-5p, hsa-miR-98-5p

microRNA set: GO0001934 positive regulation of protein phosphorylation
